# negative regulation of female receptivity

Organism: Mus musculus
Source: Gene Ontology annotations
Aspect: biological process
Evidence codes: IDA direct assay; IEA electronic annotation; IMP mutant phenotype; ISO sequence orthology

Any process that stops, prevents or reduces the receptiveness of a female to male advances.

Genes annotated directly (4):
- Avp (arginine vasopressin): involved in, ISO; IEA
- Avpr1a (arginine vasopressin receptor 1A): involved in, ISO; IEA
- Ppp1r1b (protein phosphatase 1, regulatory inhibitor subunit 1B): acts upstream of or within, IDA PMID:10669419; IMP PMID:10669419
- Thrb (thyroid hormone receptor beta): acts upstream of or within, IMP PMID:10769387

Identifier: GO:0007621
Synonyms: down regulation of female receptivity; down-regulation of female receptivity; downregulation of female receptivity
Parent terms: is a regulation of female receptivity
